Grk3
Mus musculus, miEAA, miRTarBase mature

microRNAs (9):
mmu-miR-466f-3p, mmu-miR-466d-5p, mmu-miR-466k, mmu-miR-466i-5p, mmu-miR-329-3p, mmu-miR-466l-5p, mmu-miR-466i-3p, mmu-miR-362-3p, mmu-miR-411-5p
